# Pulmonary Hypoplasia

Organism: Homo sapiens
Source: Enrichr library GeDiPNet 2023
Set type: genes associated with a disease
Resource: http://gedipnet.bicnirrh.res.in/

Genes (111):
- MYOD1 (myogenic differentiation 1)
- MUSK (muscle associated receptor tyrosine kinase)
- PIEZO2 (piezo type mechanosensitive ion channel component 2)
- ZFPM2 (zinc finger protein, FOG family member 2)
- FLNA (filamin A)
- NOTCH2 (notch receptor 2)
- ITGA7 (integrin subunit alpha 7)
- DONSON (DNA replication fork stabilization factor DONSON)
- FANCB (FA complementation group B)
- ADGRG6 (adhesion G protein-coupled receptor G6)
- ETFDH (electron transfer flavoprotein dehydrogenase)
- NPHP3 (nephrocystin 3)
- NEB (nebulin)
- TMEM151B (transmembrane protein 151B)
- AARS2 (alanyl-tRNA synthetase 2, mitochondrial)
- TPM3 (tropomyosin 3)
- TRIP4 (thyroid hormone receptor interactor 4)
- FUZ (fuzzy planar cell polarity protein)
- KIAA0586 (KIAA0586)
- TMEM94 (transmembrane protein 94)
- IFT80 (intraflagellar transport 80)
- GATA6 (GATA binding protein 6)
- REN (renin)
- CDC45 (cell division cycle 45)
- RBM10 (RNA binding motif protein 10)
- NEK8 (NIMA related kinase 8)
- CHRNA1 (cholinergic receptor nicotinic alpha 1 subunit)
- TPM2 (tropomyosin 2)
- LTBP4 (latent transforming growth factor beta binding protein 4)
- SLC26A2 (solute carrier family 26 member 2)
- FAM20C (FAM20C golgi associated secretory pathway kinase)
- ETFB (electron transfer flavoprotein subunit beta)
- MYH3 (myosin heavy chain 3)
- FRAS1 (Fraser extracellular matrix complex subunit 1)
- SPECC1L (sperm antigen with calponin homology and coiled-coil domains 1 like)
- ACE (angiotensin I converting enzyme)
- ETFA (electron transfer flavoprotein subunit alpha)
- GLI3 (GLI family zinc finger 3)
- DYNC2I2 (dynein 2 intermediate chain 2)
- AGTR1 (angiotensin II receptor type 1)
- WNT4 (Wnt family member 4)
- CEP55 (centrosomal protein 55)
- KLHL41 (kelch like family member 41)
- ASCC1 (activating signal cointegrator 1 complex subunit 1)
- KAT6B (lysine acetyltransferase 6B)
- PTH1R (parathyroid hormone 1 receptor)
- IFT81 (intraflagellar transport 81)
- NEK9 (NIMA related kinase 9)
- CHRNG (cholinergic receptor nicotinic gamma subunit)
- PIGN (phosphatidylinositol glycan anchor biosynthesis class N)
- BICC1 (BicC family RNA binding protein 1)
- CEP120 (centrosomal protein 120)
- PEX1 (peroxisomal biogenesis factor 1)
- TP63 (tumor protein p63)
- FREM2 (FRAS1 related extracellular matrix 2)
- DYNC2H1 (dynein cytoplasmic 2 heavy chain 1)
- NUP88 (nucleoporin 88)
- CC2D2A (coiled-coil and C2 domain containing 2A)
- TCTN3 (tectonic family member 3)
- RET (ret proto-oncogene)
- VANGL1 (VANGL planar cell polarity protein 1)
- STRA6 (signaling receptor and transporter of retinol STRA6)
- GLE1 (GLE1 RNA export mediator)
- MCTP2 (multiple C2 and transmembrane domain containing 2)
- BMPER (BMP binding endothelial regulator)
- ACTA1 (actin alpha 1, skeletal muscle)
- HSPG2 (heparan sulfate proteoglycan 2)
- WNT3 (Wnt family member 3)
- NEK1 (NIMA related kinase 1)
- PKHD1 (PKHD1 ciliary IPT domain containing fibrocystin/polyductin)
- LBR (lamin B receptor)
- PHGDH (phosphoglycerate dehydrogenase)
- COQ7 (coenzyme Q7, hydroxylase)
- MYL2 (myosin light chain 2)
- KLHL40 (kelch like family member 40)
- DYNC2I1 (dynein 2 intermediate chain 1)
- ZMPSTE24 (zinc metallopeptidase STE24)
- WDR35 (WD repeat domain 35)
- LIFR (LIF receptor subunit alpha)
- COL2A1 (collagen type II alpha 1 chain)
- INVS (inversin)
- LMOD3 (leiomodin 3)
- SLC25A24 (solute carrier family 25 member 24)
- DOK7 (docking protein 7)
- RYR1 (ryanodine receptor 1)
- GLDN (gliomedin)
- RAPSN (receptor associated protein of the synapse)
- MKS1 (MKS transition zone complex subunit 1)
- MKKS (MKKS centrosomal shuttling protein)
- AGT (angiotensinogen)
- INTU (inturned planar cell polarity protein)
- TAPT1 (transmembrane anterior posterior transformation 1)
- MAP3K20 (mitogen-activated protein kinase kinase kinase 20)
- SELENON (selenoprotein N)
- SETBP1 (SET binding protein 1)
- FGF20 (fibroblast growth factor 20)
- HACD1 (3-hydroxyacyl-CoA dehydratase 1)
- GRIP1 (glutamate receptor interacting protein 1)
- ATP5F1A (ATP synthase F1 subunit alpha)
- ITGA8 (integrin subunit alpha 8)
- NIPBL (NIPBL cohesin loading factor)
- CHRND (cholinergic receptor nicotinic delta subunit)
- TMEM258 (transmembrane protein 258)
- GREB1L (GREB1 like retinoic acid receptor coactivator)
- LMNA (lamin A/C)
- ALG9 (ALG9 alpha-1,2-mannosyltransferase)
- FLNB (filamin B)
- RARB (retinoic acid receptor beta)
- PSAT1 (phosphoserine aminotransferase 1)
- MYRF (myelin regulatory factor)
- DHCR7 (7-dehydrocholesterol reductase)
